# Bardet-Biedl syndrome 14

Organism: Rattus norvegicus
Source: Rat Genome Database disease ontology annotations
Evidence codes: ISO sequence orthology

A Bardet-Biedl syndrome that has material basis in homozygous mutation in the CEP290 gene on chromosome 12q21.

Genes annotated directly (2):
- Cep290 (centrosomal protein 290): ISO from CTD; ISO from OMIM; ISO from ClinVar PMID:16199547
- Tmem67 (transmembrane protein 67): ISO from CTD; ISO from OMIM; ISO from ClinVar PMID:17160906; 2 more

Identifier: DOID:0110136
Synonyms: BBS14
Parent terms: is a Bardet-Biedl syndrome
